Organism: Homo sapiens
Source: miEAA, miRTarBase mature

microRNAs (52):
hsa-miR-3664-3p, hsa-miR-6134, hsa-miR-6883-5p, hsa-miR-6780a-5p, hsa-miR-6507-3p, hsa-miR-6894-5p, hsa-miR-149-3p, hsa-miR-302b-5p, hsa-miR-3121-5p, hsa-miR-4695-5p, hsa-miR-7106-5p, hsa-miR-3689b-3p, hsa-miR-6089, hsa-miR-3157-3p, hsa-miR-4685-3p, hsa-miR-512-5p, hsa-miR-4728-5p, hsa-miR-627-3p, hsa-miR-6785-5p, hsa-miR-6749-3p, hsa-miR-3148, hsa-miR-26a-5p, hsa-miR-6792-3p, hsa-miR-185-5p, hsa-miR-6797-5p,
hsa-miR-5584-5p, hsa-miR-4705, hsa-miR-30b-3p, hsa-miR-5088-3p, hsa-miR-6779-5p, hsa-miR-3529-3p, hsa-miR-4433a-3p, hsa-miR-6778-5p, hsa-miR-510-5p, hsa-miR-606, hsa-miR-6799-5p, hsa-miR-1273h-5p, hsa-miR-1233-5p, hsa-miR-3667-3p, hsa-miR-874-3p, hsa-miR-4768-3p, hsa-miR-4287, hsa-miR-4290, hsa-miR-100-3p, hsa-miR-3689a-3p, hsa-miR-3689c, hsa-miR-4691-5p, hsa-miR-2114-5p, hsa-miR-1249-5p, hsa-miR-642a-5p,
hsa-miR-302d-5p, hsa-miR-4668-5p

microRNA set: DUSP4
